Organism: Homo sapiens
Source: HGNC gene groups

Members (8):
EFNA1, EFNA2, EFNA3, EFNA4, EFNA5, EFNB1, EFNB2, EFNB3

Gene group: Ephrins (EFN)
Ephrins also known as ephrin ligands or Eph family receptor interacting proteins are a family of proteins that serve as the ligands of the ephrin receptor. Ephrin receptors in turn compose the largest known subfamily of receptor protein-tyrosine kinases (RTKs).  Since ephrin ligands (ephrins) and Eph receptors (Ephs) are both membrane-bound proteins, binding and activation of Ephepherin signaling regulates a variety of biological processes during embryonic development including the guidance of axon growth cones, formation of tissue boundaries, cell migration, and segmentation. Additionally, Eph/epherin signaling has recently been identified to play a critical role in the maintenance of several processes during adulthood including long-term potentiation, angiogenesis, and stem cell differentiation.
Identifier: HGNC group 546
Parent terms: subgroup of Receptor ligands; subgroup of Cupredoxin superfamily
